Disease: Respiratory Paralysis
Species: Homo sapiens
Database: DisGeNET, all sources
UMLS: C0035232
Class: Finding

Score 0.1 to 0.3 (13):
- ALAD (aminolevulinate dehydratase)
- CACNA1S (calcium voltage-gated channel subunit alpha1 S)
- CPOX (coproporphyrinogen oxidase)
- GAA (alpha glucosidase)
- GABRA3 (gamma-aminobutyric acid type A receptor subunit alpha3)
- HMBS (hydroxymethylbilane synthase)
- IGHMBP2 (immunoglobulin mu DNA binding protein 2)
- SCN4A (sodium voltage-gated channel alpha subunit 4)
- TPI1 (triosephosphate isomerase 1)
- BAG3 (BAG cochaperone 3)
- KCNE3 (potassium voltage-gated channel subfamily E regulatory subunit 3)
- MEGF10 (multiple EGF like domains 10)
- KCNJ18 (potassium inwardly rectifying channel subfamily J member 18)
